Organism: Homo sapiens
Source: Harmonizome
Gene-disease associations sourced from curated repositories, GWAS catalogues, animal models and the scientific literature

Smear Layer: CALCR, TIMM8A
Curved Fingers: USP9X
Trephine Hole: ACE, CSF2, EPO, LAMC2, RPS4X
Congenital Lymphatic Malformation: TSC2
Epithelioid Cell Intraocular Melanoma: TDP1
Mucocele Of Salivary Gland: NT5E
Mesothelioma, Biphasic, Malignant: AHNAK, BAP1, CALB2, CDKN2A, ESR2, TWIST1
Acute Central Serous Chorioretinopathy: ARHGEF7, ASCC1, C4B, CD40, CFH, NFKB1
Foveal Hypoplasia, Isolated: PAX6, SLC38A8
Transaldolase Deficiency: TALDO1
X-Linked Reduction Of Thyroxine-Binding Globulin: SERPINA7
Adrenocortical Hypoplasia: GK, POMC
Congenital Palmoplantar Keratosis: CTSC
Epidemic Gastroenteritis: AHI1, NCKIPSD
Comedonal Acne: CYP21A2, RBP4
Hypocellular Myelodysplastic Syndrome: GATA2
Polyomavirus-Associated Nephropathy: AHR, HIF1A, HLA-A, IL18, PLAAT4, TLR3
Congenital Intestinal Obstruction: RET
Intraocular Retinoblastoma: APEX1, AZIN2, GADL1
  A retinoblastoma that is located_in the eye and has not spread to other parts of the body. (Human Disease Ontology, DOID_4653)
Multi-Organ Disorder: ATP7A, HFE
Hydroxymethylglutaric Aciduria: HMGCL
Eyes Dry Chronic: CXCL10, LYZ
Odontoma: APC, CTNNB1, FGF3
  The presence of an odontoma. (Human Phenotype Ontology, HP_0011068)
Exercise Intolerance: SLC25A32
Optic Disc Edema: DPYSL5, GFAP, MOG, MTRR, SHMT1
Rds - Infants: ABCA3, IL10, SFTPA1, SFTPA2, SFTPB, SFTPC
Lipoid Proteinosis Of Urbach And Wiethe: ECM1, LAMC1, MMP9, NPC2, SFTPC
Carcinoid Tumor Of Intestine: SDHD, TMEM127, TP53, VHL
Absent Scrotum: HSD3B2, MAB21L1
  Congenital absence of the scrotum. (Human Phenotype Ontology, HP_0008707)
Neuraminidase 1 Deficiency: CTSA, GLB1, NEU1

Collection: DisGeNET Gene-Disease Associations
